Adrenal adenoma familial
Homo sapiens, Enrichr library Rare Diseases AutoRIF Gene Lists

Set type: genes associated with a disease
Resource: https://amp.pharm.mssm.edu/geneshot/

Genes (135):
- TMEM127 (transmembrane protein 127)
- LIF (LIF interleukin 6 family cytokine)
- SUMO1 (small ubiquitin like modifier 1)
- NGFR (nerve growth factor receptor)
- PDE4A (phosphodiesterase 4A)
- AMER1 (APC membrane recruitment protein 1)
- PROP1 (PROP paired-like homeobox 1)
- CAV3 (caveolin 3)
- APC (APC regulator of Wnt signaling pathway)
- CYP17A1 (cytochrome P450 family 17 subfamily A member 1)
- UCN (urocortin)
- IL11 (interleukin 11)
- ATF3 (activating transcription factor 3)
- CACNA1H (calcium voltage-gated channel subunit alpha1 H)
- LIN28B (lin-28 RNA binding posttranscriptional regulator B)
- BDNF (brain derived neurotrophic factor)
- TSHR (thyroid stimulating hormone receptor)
- GIP (gastric inhibitory polypeptide)
- PGLS (6-phosphogluconolactonase)
- SAG (S-antigen visual arrestin)
- SDHD (succinate dehydrogenase complex subunit D)
- ADA (adenosine deaminase)
- LIN28A (lin-28 RNA binding posttranscriptional regulator A)
- CDKN1B (cyclin dependent kinase inhibitor 1B)
- KCNK1 (potassium two pore domain channel subfamily K member 1)
- CALCRL (calcitonin receptor like receptor)
- UCN3 (urocortin 3)
- PRKAR1A (protein kinase cAMP-dependent type I regulatory subunit alpha)
- SRI (sorcin)
- HSD3B2 (hydroxy-delta-5-steroid dehydrogenase, 3 beta- and steroid delta-isomerase 2)
- JAK2 (Janus kinase 2)
- TG (thyroglobulin)
- SDHAF2 (succinate dehydrogenase complex assembly factor 2)
- CTNNBIP1 (catenin beta interacting protein 1)
- PTH (parathyroid hormone)
- BAX (BCL2 associated X, apoptosis regulator)
- CYP21A2 (cytochrome P450 family 21 subfamily A member 2)
- USP8 (ubiquitin specific peptidase 8)
- NR0B1 (nuclear receptor subfamily 0 group B member 1)
- PDE8B (phosphodiesterase 8B)
- LIFR (LIF receptor subunit alpha)
- ARMC5 (armadillo repeat containing 5)
- TCF3 (transcription factor 3)
- CDC73 (cell division cycle 73)
- CYP11B1 (cytochrome P450 family 11 subfamily B member 1)
- TP53 (tumor protein p53)
- HGF (hepatocyte growth factor)
- CD44 (CD44 molecule (IN blood group))
- SMO (smoothened, frizzled class receptor)
- MC2R (melanocortin 2 receptor)
- NR4A3 (nuclear receptor subfamily 4 group A member 3)
- C3 (complement C3)
- PYGM (glycogen phosphorylase, muscle associated)
- VIP (vasoactive intestinal peptide)
- MYC (MYC proto-oncogene, bHLH transcription factor)
- NR2F6 (nuclear receptor subfamily 2 group F member 6)
- SHBG (sex hormone binding globulin)
- AFP (alpha fetoprotein)
- SRC (SRC proto-oncogene, non-receptor tyrosine kinase)
- OAT (ornithine aminotransferase)
- AKR1C3 (aldo-keto reductase family 1 member C3)
- NR4A2 (nuclear receptor subfamily 4 group A member 2)
- REG4 (regenerating family member 4)
- DST (dystonin)
- HSD3B1 (hydroxy-delta-5-steroid dehydrogenase, 3 beta- and steroid delta-isomerase 1)
- FH (fumarate hydratase)
- EGF (epidermal growth factor)
- MAL (mal, T cell differentiation protein (MAL blood group))
- ANG (angiogenin)
- SDHA (succinate dehydrogenase complex flavoprotein subunit A)
- KCNJ5 (potassium inwardly rectifying channel subfamily J member 5)
- CNTF (ciliary neurotrophic factor)
- ACE (angiotensin I converting enzyme)
- CDK2 (cyclin dependent kinase 2)
- CACNA1D (calcium voltage-gated channel subunit alpha1 D)
- MEN1 (menin 1)
- AVP (arginine vasopressin)
- REN (renin)
- GLI1 (GLI family zinc finger 1)
- ACCS (1-aminocyclopropane-1-carboxylate synthase homolog (inactive))
- HP (haptoglobin)
- ATP1A1 (ATPase Na+/K+ transporting subunit alpha 1)
- NR5A1 (nuclear receptor subfamily 5 group A member 1)
- ADM (adrenomedullin)
- PTCH1 (patched 1)
- OSM (oncostatin M)
- RET (ret proto-oncogene)
- CASR (calcium sensing receptor)
- CYP19A1 (cytochrome P450 family 19 subfamily A member 1)
- APCS (amyloid P component, serum)
- SHH (sonic hedgehog signaling molecule)
- GHRH (growth hormone releasing hormone)
- TNN (tenascin N)
- FUT8 (fucosyltransferase 8)
- NNT (nicotinamide nucleotide transhydrogenase)
- ATP2B3 (ATPase plasma membrane Ca2+ transporting 3)
- CA2 (carbonic anhydrase 2)
- GNAS (GNAS complex locus)
- FSHR (follicle stimulating hormone receptor)
- CYP11B2 (cytochrome P450 family 11 subfamily B member 2)
- PIP (prolactin induced protein)
- IL11RA (interleukin 11 receptor subunit alpha)
- FAP (fibroblast activation protein alpha)
- MKI67 (marker of proliferation Ki-67)
- CRH (corticotropin releasing hormone)
- SOCS3 (suppressor of cytokine signaling 3)
- CREM (cAMP responsive element modulator)
- ATF2 (activating transcription factor 2)
- TF (transferrin)
- NGF (nerve growth factor)
- TYR (tyrosinase)
- SDHB (succinate dehydrogenase complex iron sulfur subunit B)
- POMC (proopiomelanocortin)
- PAM (peptidylglycine alpha-amidating monooxygenase)
- CAV1 (caveolin 1)
- MSC (musculin)
- SF1 (splicing factor 1)
- SDHC (succinate dehydrogenase complex subunit C)
- PAF1 (PAF1 component of Paf1/RNA polymerase II complex)
- PDE11A (phosphodiesterase 11A)
- GADD45GIP1 (GADD45G interacting protein 1)
- PRKN (parkin RBR E3 ubiquitin protein ligase)
- VHL (von Hippel-Lindau tumor suppressor)
- CCNB1 (cyclin B1)
- CTNNB1 (catenin beta 1)
- AIP (AHR interacting HSP90 co-chaperone)
- STAR (steroidogenic acute regulatory protein)
- HSD17B2 (hydroxysteroid 17-beta dehydrogenase 2)
- TRH (thyrotropin releasing hormone)
- POLE (DNA polymerase epsilon, catalytic subunit)
- MARCO (macrophage receptor with collagenous structure)
- NR4A1 (nuclear receptor subfamily 4 group A member 1)
- GADD45G (growth arrest and DNA damage inducible gamma)
- PKD2 (polycystin 2, transient receptor potential cation channel)
- PRL (prolactin)
